epithelial cilium movement
Danio rerio, FishEnrichr library Phenotype GeneRIF Predicted zscore

Set type: genes predicted for the term from their co-expression with genes already linked to it

Genes (62):
- marchf8 (membrane-associated ring finger (C3HC4) 8)
- lrp2a (low density lipoprotein receptor-related protein 2a)
- guca1c (guanylate cyclase activator 1C)
- lef1 (lymphoid enhancer binding factor 1)
- klf2a (KLF transcription factor 2a)
- igf3 (insulin-like growth factor 3)
- musk (muscle, skeletal, receptor tyrosine kinase)
- ldb2a (LIM domain binding 2a)
- opn1lw1 (opsin 1 (cone pigments), long-wave-sensitive, 1)
- galr2b (galanin receptor 2b)
- pax6b (paired box 6b)
- nes (nestin)
- fgfrl1b (fibroblast growth factor receptor like 1b)
- mul2 (mitochondrial E3 ubiquitin protein ligase 2)
- tll1 (tolloid-like 1)
- rho (rhodopsin)
- inab (internexin neuronal intermediate filament protein, alpha b)
- gna13a (G protein subunit alpha 13a)
- amh (anti-Mullerian hormone)
- diaph2 (diaphanous related formin 2)
- arl6 (ARF like GTPase 6)
- smad7 (SMAD family member 7)
- cdx1b (caudal type homeobox 1 b)
- rbp3 (retinol binding protein 3)
- nr5a1a (nuclear receptor subfamily 5, group A, member 1a)
- smad3a (SMAD family member 3a)
- spns2 (SPNS lysolipid transporter 2, sphingosine-1-phosphate)
- six1b (SIX homeobox 1b)
- mespaa (mesoderm posterior aa)
- chrna6 (cholinergic receptor, nicotinic, alpha 6)
- crb1 (crumbs cell polarity complex component 1)
- mtf1 (metal-regulatory transcription factor 1)
- rab6a (RAB6A, member RAS oncogene family)
- six7 (SIX homeobox 7)
- myod1 (myogenic differentiation 1)
- cyp17a1 (cytochrome P450 family 17 subfamily A member 1)
- unc119a1 (unc-119 lipid binding chaperone a1)
- ubr3 (ubiquitin protein ligase E3 component n-recognin 3)
- elovl4b (ELOVL fatty acid elongase 4b)
- csrp1a (cysteine and glycine rich protein 1a)
- egfra (epidermal growth factor receptor a (erythroblastic leukemia viral (v-erb-b) oncogene homolog, avian))
- scube1 (signal peptide, CUB domain, EGF-like 1)
- reep6 (receptor accessory protein 6)
- draxina (dorsal inhibitory axon guidance protein a)
- clcn2b (chloride voltage-gated channel 2b)
- srgap2 (SLIT-ROBO Rho GTPase activating protein 2)
- hs3st3l (heparan sulfate (glucosamine) 3-O-sulfotransferase 3-like)
- nphs1 (NPHS1 adhesion molecule, nephrin)
- tshz3b (teashirt zinc finger homeobox 3b)
- rhol (rhodopsin, like)
- aicda (activation induced cytidine deaminase)
- gmnn (geminin DNA replication inhibitor)
- nkx2-5 (NK2 homeobox 5)
- kcnip3b (potassium voltage-gated channel interacting protein 3b)
- zdhhc16a (zDHHC palmitoyltransferase 16a)
- abrab (actin binding Rho activating protein b)
- opn4xb (opsin 4xb)
- opn4.1 (opsin 4.1)
- pcdh15a (protocadherin-related 15a)
- gatd3l (glutamine amidotransferase class 1 domain containing 3, like)
- sim1a (SIM bHLH transcription factor 1a)
- fbxo5 (F-box protein 5)
